# HUPT3 PANCREAS TenPx31

Organism: Homo sapiens
Source: Enrichr library CCLE Proteomics 2020
Set type: proteins with high abundance in a cell line or tissue by mass spectrometry
Resource: https://portals.broadinstitute.org/ccle

Genes (314):
ABHD10, ABHD11, ABI2, ACE, ACOT4, ACTL6B, ADAMTS15, ADCY10, ADCY3, AGMAT, AGR2, AK2, AKAP5, ALKBH7, ALS2CL, ANKRD40, APBA3, AREG, ARHGEF39, ASB8, ASF1B, ATAD2, ATAD3B, ATMIN, ATP10A,
B3GALT5, B4GALT5, BAHCC1, BRI3BP, BSPRY, BTRC, C16orf96, C1orf53, C3orf52, CACNA1C, CACNB3, CAPN8, CCDC141, CCDC47, CCHCR1, CDC50B, CDR2, CEP72, CEP95, CGN, CGREF1, CHCHD5, CLPP, CNTNAP2, CNTNAP3,
COA7, COMTD1, COQ5, COQ8A, COXFA4L3, CREBZF, CTDSPL, CTSE, CYP4V2, CYREN, DBX1, DDX5, DDX55, DENND1B, DERL1, DHRS1, DHRS4, DHRS4L1, DHX37, DIABLO, DNAJB9, DNAJC15, DUSP16, DUSP28, ECHDC2,
ECHDC3, EFHC1, ELFN2, ELOVL4, EPB41L5, ERBIN, EREG, ERICH5, ERN1, ESAM, ETFA, ETFB, ETFDH, FAHD1, FAM184B, FBXL12, FHOD3, FIGN, FIS1, FLVCR1, FMO5, FOXA1, FTSJ3, GALNT13, GALNT5,
GATM, GFM1, GJC1, GORAB, GPAT4, GPRC5A, GRB14, GRM5, GRPEL2, GSTZ1, GULP1, HAX1, HHIP, HIF1A, HINT2, HLA-G, HNF1B, HOMER1, HPDL, HSPA6, HSPB7, ICAM2, IKBKE, IL33, IL4R,
ISCA2, KCNK1, KCNK6, KHDRBS3, KHSRP, KIAA1549, KIAA1549L, KLHL21, KLK5, KREMEN2, KRI1, LCLAT1, LDLR, LDLRAD3, LEPROTL1, LIN7C, LRATD2, LRG1, LRRC57, MAB21L1, MACC1, MACROD1, MAGI2, MAGI3, MAP4K2,
MAP7, MARK4, MATN3, MBLAC2, MECOM, MELTF, METTL2A, MICOS13, MILR1, MISO1, MOSPD3, MPEG1, MPRIP, MRM3, MRPL1, MRPL19, MRPL39, MRPL41, MRPL43, MRPL46, MRPL48, MRPL49, MRPL50, MRPS11, MRPS14,
MRPS18B, MRPS21, MRPS26, MRPS35, MSLN, MTHFD2L, MTNAP1, MYO5B, NAPEPLD, NARF, NDST2, NDUFA3, NDUFA5, NDUFA7, NDUFAF1, NDUFB1, NDUFB7, NDUFB8, NETO2, NFKBIL1, NIPAL1, NLRC5, NME1, NPR1, NRK,
NUDT9, P2RY2, P4HTM, PABPN1, PARD6B, PATJ, PCDHGB1, PDILT, PDZD11, PKN3, PLAG1, PLBD1, PLD6, PLEK2, PLEKHG5, PLK2, POLG2, PPIF, PPP1R9A, PPTC7, PRKCZ, PRSS2, PRSS22, PRSS3, PTGR3,
PTPRH, PTPRN2, PTRH1, PTRH2, PYGM, QTMAN, RAB11FIP1, RANBP17, RBFA, RBM19, RGL1, RHOU, RNF223, RPP25, RPUSD1, RRN3, RTL6, SAA1, SACK1A, SAMD12, SCOC, SDR16C5, SDR39U1, SESN1, SHC3,
SLC12A7, SLC16A4, SLC18B1, SLC25A22, SLC25A26, SLC36A1, SLC39A13, SLMAP, SPOPL, SPSB2, STIL, SULT1B1, SUSD6, SVIP, SYDE2, SYNJ2BP, TACO1, TBC1D32, TBX2, TESK2, TEX2, THSD7A, TIMM22, TIMM29, TIMM44,
TIMM9, TJP1, TLK2, TM2D3, TMEM106B, TMEM184A, TMEM245, TMEM70, TNFSF9, TRIL, TRIM35, TRIM39, TRIML2, TRMO, TRMT10C, TRPV4, TRUB2, TTLL5, TUB, TYW2, UGT8, VARS2, VDAC2, VILL, VPS37B,
WHR1, WTIP, YARS2, YBX2, ZBTB18, ZDHHC3, ZDHHC7, ZFAT, ZNF337, ZNF611, ZNF761, ZNF776, ZNF812P, ZNF84
